Atg12-Atg5-Atg16 complex
Rattus norvegicus, Gene Ontology annotations

A protein complex required for the expansion of the autophagosomal membrane. In budding yeast, this complex consists of Atg12p, Atg5p and Atg16p.

Identifier: GO:0034274
Parent terms: is a transferase complex; part of cytoplasm
Aspect: cellular component
Evidence codes: IBA biological aspect of ancestor; IEA electronic annotation; ISO sequence orthology

Genes annotated directly (6):
- Atg12 (autophagy related 12): part of, IBA; ISO
- Atg16l1 (autophagy related 16-like 1): part of, IBA; IEA; ISO
- Atg16l2 (autophagy related 16-like 2): part of, IEA; ISO
- Atg3 (autophagy related 3): part of, ISO
- Atg5 (autophagy related 5): part of, IBA; IEA; ISO
- Wdfy3 (WD repeat and FYVE domain containing 3): colocalizes with, IEA | part of, ISO
